Set: PMC4387713-supp Gad.255984.114 Table S4.xlsx-S4A-Down Nanog KD-Unnamed 1
Species: Homo sapiens
Database: Enrichr library Rummagene signatures
Study: PMC4387713
Set type: gene sets mined from supplementary tables of open-access papers
Resource: https://rummagene.com/

Labelled down (1089):
AADAT, AARS1, AASS, ABCA7, ABHD12B, ABHD17C, ACAA2, ACBD7, ACTA1, ACTN3, ADAMTS1, ADAP1, ADGRG2, ADGRG5, ADM2, ADORA2B, ADSS2, AEN, AGO2, AGPAT5, AHSA1, AKIRIN2, AKR1A1, ALDH1A3, ALDH1B1,
ALDH3A2, ALDOC, ALG13, ALG3, ALPL, AMD1, AMHR2, AMT, ANG, ANKLE1, ANKRD35, ANXA3, AOX1, APIP, APOBEC3B, APOBEC3D, APOBEC3F, APOBEC3G, APOBEC3H, APOC1, APOOL, APRT, ARAF, ARFGEF1, ARFGEF3,
ARG2, ARHGAP19, ARHGAP22, ARHGAP33, ARHGAP4, ARHGAP44, ARHGAP8, ARHGEF16, ARHGEF5, ARHGEF6, ARL6IP6, ARRB1, ASNS, ATF4, ATG4C, ATP11C, ATP1A1, ATP23, ATP5MC1, ATP5PD, ATP6V1E2, ATP8B3, AVL9, AZIN1, B9D1,
BACE2, BAIAP2L1, BCCIP, BCL11A, BCL2L12, BCL6B, BECN1, BEND4, BEX1, BEX2, BLM, BMPR1A, BNIP3, BOLA2, BOLA2B, BRI3BP, BRIX1, BTF3, BUB1, C1GALT1, C1QBP, C1QL4, CA12, CA4, CABLES1,
CALCR, CALHM3, CAMKV, CAPN12, CAPRIN2, CARD11, CARMIL1, CARS1, CASP3, CBLC, CBR3, CBS, CCKBR, CCL26, CCNC, CCNE1, CCNQ, CCNYL1, CCNYL2, CCNYL3, CD1D, CD200, CD24, CD2AP, CD9,
CDA, CDC14B, CDC14C, CDCA7L, CDH1, CDH3, CDK7, CDKN3, CDR2, CDT1, CEACAM1, CEACAM5, CEACAM6, CEACAM7, CEBPB, CEBPZ, CENPN, CER1, CERS2, CERS4, CES3, CFD, CGN, CHAC1, CHAF1A,
CHCHD10, CHCHD4, CHD3, CHEK2, CHGA, CHPT1, CHRM3, CHST13, CHST2, CHST4, CHST9, CISD1, CKB, CKLF, CKMT1A, CKMT1B, CLDN10, CLDN14, CLDN23, CLDN3, CLDN6, CLDN7, CLDND2, CLEC2D, CMAS,
CMTM8, CNBP, CNDP2, CNTNAP2, COBL, COCH, COL6A1, COMT, COMTD1, COQ3, CORO2A, COX17, CPM, CRACR2B, CRB3, CRISPLD2, CRLF3, CTH, CTSC, CTSH, CXADR, CXCL12, CXCR4, CYB561, CYB5A,
CYB5D1, CYP26A1, CYP2S1, CYP4F22, DAPK1, DAZAP1, DBNDD1, DBNDD2, DCAF13, DCAF7, DCLK1, DCUN1D5, DDT, DDTL, DDX21, DDX59, DENND11, DEPDC1B, DESI2, DFFA, DHCR24, DHRS11, DHRS3, DHX33, DHX58,
DIAPH1, DIAPH2, DKC1, DKK1, DKK4, DLL3, DMKN, DMRTA1, DNAJB6, DNMT3B, DPH2, DPPA2, DPPA4, DPY30, DPYSL3, DRC11, DRD4, DSCC1, DSG2, DTWD2, DUS3L, DUSP10, DUSP23, DUSP5, DUT,
EBNA1BP2, EDNRB, EEF1A2, EEF1E1, EFEMP1, EHD4, EIF2S2, EIF4E3, EIF4EBP2, ELL2, ELL3, EMG1, EML2, ENPP1, ENSA, EOMES, EPB41L3, EPCAM, EPHA1, EPHX1, EPHX3, ERCC6L, ERI1, ERICH1, ESRP1,
ETS2, ETV4, EXOSC3, EXOSC5, EXOSC7, EXOSC9, EZR, F11R, F12, FABP5, FABP5P3, FADD, FAM110A, FAM111A, FAM174B, FAM184A, FAM3C, FAR2, FASTKD4, FAT3, FBP1, FBXL13, FBXO2, FBXO28, FBXO45,
FERMT1, FGF13, FGF17, FGF2, FGF8, FGFBP1, FGFR4, FGFRL1, FHDC1, FHL2, FKBP2, FKBP4, FLAD1, FLVCR1, FOS, FOXA2, FOXA3, FOXN3, FOXO1, FRAT2, FREM1, FTSJ1, FUT4, FZD5, GABBR2,
GABRA5, GABRB3, GAD1, GAL, GAL3ST1, GALR2, GARIN1B, GARIN5A, GART, GATM, GBGT1, GCA, GCH1, GCHFR, GCNT1, GCNT2, GDF3, GFPT2, GLDC, GLIPR1L1, GNB1L, GNG4, GNL1, GNL3, GOT2,
GPATCH4, GPC4, GPC6, GPN3, GPR37, GPR83, GPRIN2, GPX2, GRAMD1A, GRB14, GRB7, GRM4, GRPEL1, GRPEL2, GRPR, GRTP1, GSC, GSDMD, GSE1, GSR, GSTO1, GSTO2, GUCA1A, GUCA1ANB-GUCA1A, HACL1,
HAS2, HAS3, HASPIN, HAUS7, HBA1, HBA2, HBQ1, HEATR1, HEBP2, HELLS, HERC6, HESX1, HEY2, HHEX, HHLA1, HLA-DOA, HLTF, HMBS, HMGA1, HNRNPA1, HNRNPA1L2, HNRNPA1L3, HNRNPAB, HOMER2, HOOK1,
HPDL, HPGD, HPN, HSP90AB1, HSP90AB3P, HSPA14, HSPA2, HSPA4, HSPA9, HSPD1, HTATIP2, HTR3A, HYAL1, HYLS1, ICA1, IDH1, IDO1, IDS, IER3, IFI30, IFITM1, IFITM2, IFITM3, IFNLR1, IGFBP4,
IGFBP6, IGSF21, IL15, IL1RAPL1, IL20RB, IL23A, IMP3, IMP4, IMPA2, INO80D, IPO11, IQGAP2, ISOC2, ITGB3BP, ITGB5, ITLN1, ITLN2, ITM2A, ITPK1, ITPR3, JARID2, JPH1, JPH3, KARS1, KATNA1,
KCNG1, KCNK1, KCNK12, KCNK6, KCNN2, KCNS1, KCNS3, KCTD14, KDM6A, KDR, KHDRBS3, KIF26A, KIFC2, KIT, KLC3, KLHL36, KLKB1, KLRG2, KMT5B, KRT18, KRT19, KRTCAP3, L1TD1, L2HGDH, LAD1,
LAMC3, LAPTM4B, LARP1B, LBH, LCK, LCMT1, LCP1, LDB2, LDHA, LEFTY1, LEMD3, LHFPL2, LHFPL4, LHPP, LHX1, LIN28A, LMTK3, LONRF1, LRATD2, LRBA, LRFN5, LRP8, LRR1, LRRC26, LSM12,
LSR, LYAR, LYPLA1, MAGOH, MAK16, MAL2, MAP2K3, MAP4K1, MAP7, MAPK1, MAPK13, MAPKAP1, MAPKAPK5, MARS2, MARVELD2, MARVELD3, MATK, MBD2, MBOAT1, MBP, MCEE, MCL1, MCM3, MCRIP2, MDGA2,
MDN1, ME2, MED14, MEIS3, MEIS3P1, MEIS3P2, MERTK, MFAP3L, MFAP4, MGARP, MICA, MICB, MID1, MID1IP1, MIX23, MIXL1, MLXIPL, MME, MNS1, MOBP, MOCOS, MPP1, MPZL2, MRPL12, MRPL16,
MRPL18, MRPL2, MRPL20, MRPL3, MRPL39, MRPL43, MRPL44, MRPL58, MRPS12, MRPS17, MRPS23, MRPS28, MRPS30, MRPS34, MRS2, MSH2, MT1X, MT2A, MTA3, MTARC1, MTARC2, MTHFD1L, MTHFD2, MTPN, MYO19,
MYO6, MYOZ3, NAE1, NANOG, NANOGP1, NANOGP8, NAPRT, NARS1, NAT10, NAV2, NBEAL2, NCKAP1, NDC1, NDUFA7, NDUFC1, NELL2, NFE2L3, NFKBIA, NFKBIB, NFU1, NGDN, NHERF1, NHP2, NIBAN1, NKAP,
NKD2, NLGN1, NLGN4X, NLGN4Y, NLN, NLRP12, NLRP2, NLRP7, NMB, NME1, NME3, NMRK2, NOCT, NODAL, NOLC1, NOP16, NPAS1, NPFFR2, NPM3, NPTX1, NPW, NQO2, NR0B1, NR1H3, NRN1L,
NSUN7, NTMT1, NTS, NUDT15, NUP35, NUP54, NXN, OAT, OCEL1, OCIAD2, ODAD3, OGDHL, OLFML3, OPLAH, ORC2, OSGIN2, OTX2, OVOL2, P2RX2, PA2G4, PACSIN1, PACSIN3, PAK1, PAK1IP1, PAM16,
PAPSS2, PARP8, PATE2, PAWR, PBX1, PCDH10, PCDH11X, PCDH11Y, PCDH20, PCDHB5, PCED1B, PCGF6, PCK2, PCNX2, PCSK9, PDCD2L, PDCL3, PDE5A, PDE9A, PDHX, PDK3, PDLIM1, PDXK, PDZD4, PEMT,
PGAM1, PGAM4, PGAM5, PGM1, PHACTR2, PHAX, PHB1, PHB2, PHC1, PHF10, PHF5A, PHLDA1, PIF1, PIK3CB, PIM1, PIM2, PINX1, PITPNC1, PKIB, PKP2, PLA2G10, PLAAT3, PLCXD1, PLEKHF1, PLK4,
PLPP1, PLPP2, PLS1, PLSCR1, PLXDC2, PMAIP1, PMEPA1, PMM2, PODXL, POLD2, POLE4, POLG2, POLR1D, POLR1H, POLR3E, POLR3G, POU5F1, POU5F1B, PPFIA1, PPM1B, PPM1H, PPP1R13L, PPP1R14A, PPP1R16B, PPP1R1B,
PPP1R3B, PPP2R1B, PPP2R2B, PPP2R2C, PPP2R5A, PRDM1, PRDM14, PRIM1, PRKAR1B, PRKCQ, PRKX, PRKY, PRMT3, PRODH, PROK2, PROM1, PRPH, PRPS1, PRPS2, PRSS1, PRSS2, PRSS3, PRSS3P2, PRSS8, PRUNE2,
PSG1, PSG3, PSG4, PSG6, PSG7, PSG8, PSG9, PSMB8, PSME3, PSMG4, PTBP3, PTGES3, PTMA, PTPN12, PTPN2, PTPN6, PTPRG, PTPRK, PTPRZ1, PUM3, PUS1, PYCARD, PYCR1, PYCR2, PYY,
PYY3, RAB17, RAB20, RAB25, RAB37, RAB38, RAB3C, RAB3GAP2, RAB3IP, RABGGTB, RAC2, RAD23A, RAP1GAP, RAP1GAP2, RAP2A, RARRES2, RASD1, RASD2, RASL10A, RASL11B, RASSF7, RBM15B, RBM3, RBM47, RBP1,
RBP7, RBPMS, RCC2, REEP6, RENBP, RET, REXO1, RFFL, RGS2, RHBDD1, RHBDF1, RHBDF2, RHPN2, RHPN2P1, RIDA, RIMKLB, RINL, RIPPLY3, RNASE4, RNF122, RNF144B, RNF44, RPF2, RPL13, RPL14,
RPL29, RPL34, RPL36A, RPL39L, RPL6, RPL8, RPRD1A, RPRM, RPS15, RPS21, RPS24, RPS26, RPS26P11, RPS7, RPUSD2, RRAS2, RRP7A, RRP7BP, RRP9, RRS1, RTN4IP1, RTN4R, RUMY1, RUMY2, RUMY3,
RUMY4, S100PBP, SACK1D, SACK1H, SALL2, SALL4, SAMD3, SATB2, SCG3, SCG5, SCGB3A2, SCN4A, SCNN1A, SDAD1, SDC4, SDHB, SDHC, SDHD, SEC11C, SEC23B, SECISBP2, SEH1L, SELENOV, SEMA4A, SEMA6A,
SEMG1, SEMG2, SEPHS1, SEPHS2, SERP2, SERPINB1, SERPINB6, SERPINB9, SERPINE2, SERPINI1, SETD4, SFN, SFRP2, SFT2D1, SH2D4A, SH2D5, SH3GL2, SH3GL3, SHISA2, SHISAL2B, SHMT2, SINHCAF, SIRT1, SIRT5, SKP1,
SKP2, SLC13A5, SLC16A10, SLC16A5, SLC19A3, SLC25A19, SLC25A26, SLC25A29, SLC25A5, SLC27A3, SLC27A5, SLC29A1, SLC30A3, SLC33A2, SLC38A1, SLC38A5, SLC39A10, SLC39A14, SLC39A8, SLC44A1, SLC47A1, SLC47A2, SLC4A11, SLC4A7, SLC6A15,
SLC7A1, SLC7A14, SLC7A3, SLC7A5, SLC9A9, SMAD7, SMPDL3B, SMS, SNCB, SNRPN, SNU13, SNURF, SNX16, SNX5, SOCS1, SOCS2, SORL1, SOWAHC, SOX15, SOX17, SOX18, SP110, SP4, SPATS2L, SPECC1,
SPIN4, SPINK2, SPINT1, SPINT2, SPSB2, SRM, ST6GAL1, STC2, STEAP1, STEAP1B, STEAP2, STMN3, STX3, STXBP2, SUCLA2, SULT2B1, SURF6, SUSD2, SUSD3, SYN1, SYNGR3, SYT13, SYT4, SYT6, TAP1,
TARS1, TBC1D2, TBC1D23, TBXT, TCEA1, TCEAL7, TCEAL8, TCF7L1, TCL1B, TCP1, TDRD7, TEAD4, TENT5B, TERF1, TET1, TFB2M, TFF3, TGIF1, THBS2, THBS4, THY1, TIMCC, TIMM44, TLCD1, TLE2,
TLE5, TMEM125, TMEM132D, TMEM141, TMEM145, TMEM154, TMEM158, TMEM200A, TMEM63A, TMPRSS2, TNFRSF12A, TNFRSF8, TNFSF12, TNFSF12-TNFSF13, TNMD, TOMM22, TOMM7, TPST2, TRABD, TRAF3IP2, TRAPPC8, TRIB1, TRIM24, TRIM28, TRIM47,
TRIM71, TRIML2, TRIP10, TRNP1, TTC27, TTC39B, TTLL12, TUBA4A, TUBB2A, TUBB2B, UBE2A, UBL4A, UCHL3, UGP2, UNC5A, UNG, UPK1A, UPP1, UROD, USP44, USP7, USP9X, VAMP8, VASH2, VAT1L,
VGF, VLDLR, VSNL1, VWA5A, WARS1, WDR12, WDR25, WDR4, WDR43, WDR46, WDR72, WDR74, WFDC2, WNT3, WWC1, XPOT, YARS1, YBX2, YTHDC1, ZBTB3, ZBTB33, ZC3HAV1, ZCCHC12, ZCCHC18, ZDHHC13,
ZDHHC19, ZDHHC23, ZIC2, ZNF143, ZNF22, ZNF267, ZNF296, ZNF334, ZNF836, ZNF841, ZNRD2, ZPR1, ZSCAN10, ZSWIM4
